# CACNA1G-AS1

Organism: Homo sapiens
Source: miEAA, NPInter precursor

microRNAs (2):
- hsa-mir-122
- hsa-mir-222
